Oncorhynchus mykiss: curated Gene Ontology annotations (part 5 of 5)
Source: UniProt-GOA
Evidence codes: EXP inferred from experiment; IC inferred by curator; IDA direct assay; IMP mutant phenotype; IPI physical interaction; ISS sequence or structural similarity; NAS non-traceable author statement; ND no data; TAS traceable author statement

positive regulation of lipophagy (biological process, GO:1904504)
- adrb2: involved in, ISS

positive regulation of male gonad development (biological process, GO:2000020)
- LHCGR: involved in, IMP PMID:19467235
- TSHR: involved in, IMP PMID:19467235

positive regulation of multicellular organism growth (biological process, GO:0040018)
- LHCGR: involved in, IMP PMID:19467235
- TSHR: involved in, IMP PMID:19467235

positive regulation of neutrophil migration (biological process, GO:1902624)
- IL8: involved in, IDA (occurs in peritoneal cavity) PMID:18068225
- IL-8: involved in, IDA (occurs in peritoneal cavity) PMID:18068225
- LOC110538491: involved in, IDA (occurs in peritoneal cavity) PMID:18068225

positive regulation of non-canonical NF-kappaB signal transduction (biological process, GO:1901224)
- LOC110498448: involved in, IDA PMID:25834783
- BCL10: involved in, IDA PMID:25834783

positive regulation of peptide hormone secretion (biological process, GO:0090277)
- grp: involved in, ISS
- gh1: involved in, IDA PMID:8536933

positive regulation of phagocytosis (biological process, GO:0050766)
- IL1B1S: involved in, IDA (occurs in macrophage) PMID:11498242
- tnf: involved in, IDA PMID:12818638
- gh1: involved in, ISS
- gh2: involved in, ISS
- il1b: involved in, IDA (occurs in macrophage) PMID:11498242
- A0A060YRU3: involved in, ISS
- TNF-alpha: involved in, IDA PMID:12818638
- prl: involved in, ISS

positive regulation of phosphatidylinositol 3-kinase/protein kinase B signal transduction (biological process, GO:0051897)
- lep: involved in, IMP (occurs in hypothalamus) PMID:26667900
- SSTR1A: involved in, IDA PMID:20732992
- SSTR1B: involved in, IDA PMID:20732992
- D7REY1: involved in, IDA PMID:20732992

positive regulation of phospholipase C-activating G protein-coupled receptor signaling pathway (biological process, GO:1900738)
- grp: involved in, ISS

positive regulation of protein localization (biological process, GO:1903829)
- vim: involved in, ISS

positive regulation of protein phosphorylation (biological process, GO:0001934)
- IL1B1S: involved in, IDA PMID:16713284
- ifnar1b: involved in, IMP PMID:24244163
- il1b: involved in, IDA PMID:16713284
- ifna3: involved in, IMP PMID:24244163

positive regulation of reactive oxygen species biosynthetic process (biological process, GO:1903428)
- A0A060YRU3: involved in, ISS
- prl: involved in, ISS

positive regulation of receptor signaling pathway via JAK-STAT (biological process, GO:0046427)
- ifng2: involved in, IMP PMID:24582990
- IFNgamma2: involved in, IMP PMID:24582990
- ifng: involved in, IMP PMID:24582990
- IFNgamma1: involved in, IMP PMID:24582990

positive regulation of receptor signaling pathway via STAT (biological process, GO:1904894)
- il6: involved in, ISS

positive regulation of respiratory burst (biological process, GO:0060267)
- Q90XS7: involved in, IDA (occurs in leukocyte) PMID:15276608
- ifng: involved in, IDA (occurs in macrophage; occurs in head kidney) PMID:16081820
- IFNgamma1: involved in, IDA (occurs in head kidney; occurs in macrophage) PMID:16081820
- A0A060YRU3: involved in, ISS
- prl: involved in, ISS

positive regulation of signal transduction (biological process, GO:0009967)
- arnt: involved in, IDA PMID:11230806

positive regulation of snRNA transcription by RNA polymerase II (biological process, GO:1905382)
- myod1: involved in, ISS
- myod2: involved in, ISS

positive regulation of steroid hormone secretion (biological process, GO:2000833)
- gh2: involved in, ISS

positive regulation of superoxide anion generation (biological process, GO:0032930)
- IL8: involved in, IDA (occurs in leukocyte) PMID:18068225
- IL-8: involved in, IDA (occurs in leukocyte) PMID:18068225
- gh1: involved in, ISS PMID:3545720; involved in, ISS
- LOC110538491: involved in, IDA (occurs in leukocyte) PMID:18068225
- gh2: involved in, ISS
- A0A060YRU3: involved in, ISS
- prl: involved in, ISS

positive regulation of superoxide dismutase activity (biological process, GO:1901671)
- ghrl: involved in, IDA (occurs in phagocyte) PMID:16614381
- GHS-R: involved in, IMP (occurs in phagocyte) PMID:16614381
- gh1: involved in, IMP (occurs in phagocyte) PMID:16614381
- gh2: involved in, IMP (occurs in phagocyte) PMID:16614381

positive regulation of testosterone secretion (biological process, GO:2000845)
- LHCGR: involved in, IMP PMID:19467235
- TSHR: involved in, IMP PMID:19467235

positive regulation of transcription by RNA polymerase II (biological process, GO:0045944)
- pou1f1: involved in, ISS
- myod1: involved in, ISS
- tp53: involved in, ISS
- arnt: involved in, ISS
- nr3c1: involved in, ISS

positive regulation of type I interferon production (biological process, GO:0032481)
- gapdh: involved in, ISS

positive regulation of urine volume (biological process, GO:0035810)
- Q68YC2: involved in, IMP (part of epithelial cell of proximal tubule) PMID:16571594
- CA4: involved in, IMP (part of epithelial cell of proximal tubule) PMID:16571594

positive regulation of vitellogenesis (biological process, GO:1903188)
- LHCGR: involved in, IMP PMID:19467235
- TSHR: involved in, IMP PMID:19467235

potassium ion transmembrane transport (biological process, GO:0071805)
- kcna2: involved in, ISS
- Q9I829: involved in, ISS

progesterone metabolic process (biological process, GO:0042448)
- cyp17a1: involved in, IMP PMID:1451787
- cyp3a27: involved in, IDA (occurs in caecum; occurs in liver) PMID:11740908

prolactin secretion (biological process, GO:0070459)
- vip: involved in, ISS

pronephric nephron development (biological process, GO:0039019)
- sec61aa: involved in, ISS

protein complex oligomerization (biological process, GO:0051259)
- mta: involved in, IDA PMID:12597895
- Q9DE08: involved in, IDA PMID:10890569

protein heterotrimerization (biological process, GO:0070208)
- HSF1: involved in, IDA PMID:14764086

protein homooligomerization (biological process, GO:0051260)
- c9: involved in, ISS

protein homotetramerization (biological process, GO:0051289)
- U6C7K1: involved in, IDA PMID:23994290
- U6C7B8: involved in, IDA PMID:23994290

protein homotrimerization (biological process, GO:0070207)
- HSF1: involved in, IDA PMID:14764086
- TNF-alpha: involved in, IDA PMID:12818638

protein localization to nucleus (biological process, GO:0034504)
- IL1RL1: involved in, IDA PMID:27776995

protein localization to organelle (biological process, GO:0033365)
- ifng2: involved in, IMP (occurs in mononuclear phagocyte; occurs in head kidney; occurs in endolysosome) PMID:23452377
- IFNgamma2: involved in, IMP (occurs in mononuclear phagocyte; occurs in head kidney; occurs in endolysosome) PMID:23452377
- ifng: involved in, IMP (occurs in mononuclear phagocyte; occurs in head kidney; occurs in endolysosome) PMID:23452377
- IFNgamma1: involved in, IMP (occurs in mononuclear phagocyte; occurs in head kidney; occurs in endolysosome) PMID:23452377

protein secretion (biological process, GO:0009306)
- gh1: involved in, IDA PMID:1751398
- gh2: involved in, IDA PMID:1751398

protein stabilization (biological process, GO:0050821)
- gapdh: involved in, ISS

protein sumoylation (biological process, GO:0016925)
- sumo1: involved in, ISS
- SUMO1 (Small ubiquitin-related modifier): involved in, ISS

protein targeting to ER (biological process, GO:0045047)
- sec61aa: involved in, ISS
- SC61G: involved in, ISS

protein trimerization (biological process, GO:0070206)
- stl1: involved in, IDA PMID:9668106
- stl2: involved in, IDA PMID:9668106

proton motive force-driven ATP synthesis (biological process, GO:0015986)
- mt-atp6: involved in, ISS

proton transmembrane transport (biological process, GO:1902600)
- mt-atp6: involved in, ISS

regulation of DNA-templated transcription (biological process, GO:0006355)
- arnt: involved in, IDA PMID:11230806

regulation of autophagy (biological process, GO:0010506)
- cisd2a: involved in, ISS
- cisd2b: involved in, ISS

regulation of calcium ion binding (biological process, GO:1901876)
- D5M8S7: involved in, IDA PMID:21613513

regulation of calcium ion transport (biological process, GO:0051924)
- IL1B1S: involved in, IDA PMID:16713284
- il1b: involved in, IDA PMID:16713284

regulation of cytosolic calcium ion concentration (biological process, GO:0051480)
- ghrl: involved in, IMP PMID:12970156

regulation of glucagon secretion (biological process, GO:0070092)
- il6: involved in, ISS

regulation of heart rate (biological process, GO:0002027)
- Q9PRZ3 (Neuropeptide gamma): involved in, IDA PMID:19456365; involved in, IDA PMID:17766308

regulation of immunoglobulin production (biological process, GO:0002637)
- gh1: involved in, ISS
- gh2: involved in, ISS
- A0A060YRU3: involved in, ISS
- prl: involved in, ISS

regulation of insulin secretion (biological process, GO:0050796)
- il6: involved in, ISS

regulation of leukocyte migration (biological process, GO:0002685)
- tnf: involved in, IDA PMID:12818638
- TNF-alpha: involved in, IDA PMID:12818638

regulation of membrane potential (biological process, GO:0042391)
- Q9I829: involved in, ISS

regulation of pH (biological process, GO:0006885)
- Q68YC2: involved in, IMP (part of epithelial cell of proximal tubule) PMID:16571594
- CA4: involved in, IMP (part of epithelial cell of proximal tubule) PMID:16571594

regulation of protein phosphorylation (biological process, GO:0001932)
- lep: involved in, IDA PMID:23932941

regulation of release of sequestered calcium ion into cytosol by sarcoplasmic reticulum (biological process, GO:0010880)
- FKB1A: involved in, IMP (occurs in skeletal muscle tissue) PMID:9857007
- LOC110532252: involved in, IMP (occurs in skeletal muscle tissue) PMID:9857007

regulation of renal sodium excretion (biological process, GO:0035813)
- Q68YC2: involved in, IMP (part of epithelial cell of proximal tubule) PMID:16571594
- CA4: involved in, IMP (part of epithelial cell of proximal tubule) PMID:16571594

regulation of smooth muscle contraction (biological process, GO:0006940)
- Q9PRZ3: involved in, IDA PMID:16316456

regulation of translation in response to stress (biological process, GO:0043555)
- krt13 (Keratin, type I cytoskeletal 13): involved in, ISS

regulatory ncRNA-mediated gene silencing (biological process, GO:0031047)
- piwil2: involved in, ISS

response to 11-deoxycorticosterone (biological process, GO:1903496)
- nr3c2: involved in, IDA PMID:26108487

response to activity (biological process, GO:0014823)
- il6: involved in, ISS

response to arsenite ion (biological process, GO:1903842)
- HSP70 (Heat shock cognate 70 kDa protein): involved in, IDA (occurs in hepatocyte) PMID:12106899
- HSC70A: involved in, IDA (occurs in hepatocyte) PMID:12106899
- hsc71: involved in, IDA (occurs in hepatocyte) PMID:12106899

response to cadmium ion (biological process, GO:0046686)
- mta: involved in, IDA PMID:19154796
- esr1: involved in, IMP PMID:10859267
- HSP70: involved in, IDA (occurs in hepatocyte) PMID:12106899
- HSC70A: involved in, IDA (occurs in hepatocyte) PMID:12106899
- hsc71: involved in, IDA (occurs in hepatocyte) PMID:12106899
- mtb (Metallothionein B): involved in, IDA PMID:19154796

response to calcium ion (biological process, GO:0051592)
- stc: involved in, IDA PMID:1778405; involved in, IDA PMID:1936538; involved in, IDA PMID:15201064

response to carbohydrate (biological process, GO:0009743)
- IL8: involved in, IDA (has input laminarin; occurs in gill; occurs in head kidney; has input laminarin)
- IL-8: involved in, IDA (has input laminarin; occurs in gill; occurs in head kidney; has input laminarin)
- LOC110538491: involved in, IDA (has input laminarin; occurs in gill; occurs in head kidney; has input laminarin)
- TNF-alpha: involved in, IDA (has input laminarin; occurs in gill; occurs in head kidney; has input laminarin)

response to carbon dioxide (biological process, GO:0010037)
- NHE3: involved in, IDA (occurs in kidney) PMID:18667717
- Q68YC2: involved in, IDA (part of epithelial cell of proximal tubule) PMID:16571594

response to copper ion (biological process, GO:0046688)
- mta: involved in, IDA PMID:19154796; involved in, IDA (occurs in gill filament; occurs in gill lamella) PMID:10998498
- HSP70: involved in, IDA (occurs in hepatocyte) PMID:12106899
- HSC70A: involved in, IDA (occurs in hepatocyte) PMID:12106899
- hsc71: involved in, IDA (occurs in hepatocyte) PMID:12106899
- nr3c1: involved in, IDA (occurs in gill filament; occurs in gill lamella) PMID:10998498
- mtb: involved in, IDA PMID:19154796; involved in, IDA (occurs in gill filament; occurs in gill lamella) PMID:10998498

response to cortisol (biological process, GO:0051414)
- Q6RKQ3: involved in, IDA PMID:26108487; involved in, IDA PMID:12914532; involved in, IMP PMID:18483153
- NHE3: involved in, IDA (occurs in kidney) PMID:18667717
- M9YY17: involved in, IDA (occurs in gill; occurs in epithelium) PMID:23594608
- nr3c2: involved in, IDA PMID:26108487
- nr3c1: involved in, IDA PMID:26108487; involved in, IDA PMID:12914532; involved in, IMP PMID:18483153

response to dopamine (biological process, GO:1903350)
- gh1: involved in, IDA (occurs in pituitary gland) PMID:11118945
- gh2: involved in, IDA (occurs in pituitary gland) PMID:11118945

response to estradiol (biological process, GO:0032355)
- esr1: involved in, IDA PMID:7789614; involved in, IDA (occurs in hepatocyte) PMID:17662327; involved in, IDA PMID:10650938
- LH beta: involved in, IDA PMID:9436532
- vgt: involved in, IDA PMID:1751398; involved in, IDA PMID:8069456; involved in, IDA (part of hepatocyte) PMID:17662327
- FSH beta: involved in, IDA PMID:9436532
- vtg1: involved in, IDA PMID:1751398; involved in, IDA PMID:8069456; involved in, IDA (part of hepatocyte) PMID:17662327
- esr2: involved in, IDA (occurs in hepatocyte) PMID:17662327
- Q2WFI5: involved in, IDA PMID:1751398

response to estrogen (biological process, GO:0043627)
- STAT5 (Signal transducer and activator of transcription): involved in, IDA (occurs in liver) PMID:27388662
- HSP90BA: involved in, IDA (occurs in liver) PMID:16228933
- HSP90BB: involved in, IDA (occurs in liver) PMID:16228933

response to exogenous dsRNA (biological process, GO:0043330)
- Q3SAU8: involved in, IMP PMID:24321527
- Q3SAU9 (Ig-like domain-containing protein): involved in, IMP PMID:24321527
- Q3SAV0 (Ig-like domain-containing protein): involved in, IMP PMID:24321527

response to external biotic stimulus (biological process, GO:0043207)
- gh1: involved in, IDA PMID:24214196
- gh2: involved in, IDA PMID:24214196

response to fatty acid (biological process, GO:0070542)
- M9YY17: involved in, IDA (occurs in epithelium; occurs in gill) PMID:23594608

response to follicle-stimulating hormone (biological process, GO:0032354)
- LHCGR: involved in, IMP PMID:17951533
- TSHR: involved in, IMP PMID:17951533

response to food (biological process, GO:0032094)
- GS04 (Glutamine synthetase): involved in, IDA (occurs in intestine) PMID:24043214
- GDH03 (Glutamate dehydrogenase): involved in, IDA (occurs in intestine) PMID:24043214
- gdh1 (glutamate dehydrogenase [NAD(P)(+)]): involved in, IDA (occurs in intestine) PMID:24043214
- gdh2 (Glutamate/phenylalanine/leucine/valine/L-tryptophan dehydrogenase dimerisation domain-containing protein): involved in, IDA (occurs in intestine) PMID:24043214
- gdh3.2 (Glutamate dehydrogenase 1, mitochondrial): involved in, IDA (occurs in intestine) PMID:24043214
- GDH01 (Glutamate dehydrogenase 1, mitochondrial): involved in, IDA (occurs in intestine) PMID:24043214
- GS03 (Glutamine synthetase): involved in, IDA (occurs in intestine) PMID:24043214
- gh1: involved in, IDA PMID:24214196
- gh2: involved in, IDA PMID:24214196
- F2X9C1 (5'-AMP-activated protein kinase catalytic subunit alpha-1): involved in, IDA (part of liver) PMID:21625448
- GS01 (Glutamine synthetase): involved in, IDA (occurs in intestine) PMID:24043214
- gdh1.2 (Glutamate/phenylalanine/leucine/valine/L-tryptophan dehydrogenase C-terminal domain-containing protein): involved in, IDA (occurs in intestine) PMID:24043214
- GS02 (Glutamine synthetase): involved in, IDA (occurs in intestine) PMID:24043214
- GDH02 (Glutamate dehydrogenase 1, mitochondrial): involved in, IDA (occurs in intestine) PMID:24043214
- gdh3.1 (Glutamate dehydrogenase 1, mitochondrial): involved in, IDA (occurs in intestine) PMID:24043214
- F2X9C2 (non-specific serine/threonine protein kinase): involved in, IDA (part of liver) PMID:21625448

response to glucocorticoid (biological process, GO:0051384)
- Q6RKQ3: involved in, IMP PMID:12130562

response to glucose (biological process, GO:0009749)
- GK: involved in, IDA (occurs in islet of Langerhans; part of response to high population density) PMID:26439857; involved in, IDA (occurs in islet of Langerhans) PMID:26439857
- HCDH: involved in, IDA (occurs in islet of Langerhans) PMID:27139261
- Q90Z73: involved in, IDA (occurs in liver; occurs in islet of Langerhans) PMID:27139261
- Q8JGL9: involved in, IDA (occurs in liver; happens during response to high population density) PMID:26439857
- gh1: involved in, IDA PMID:24214196
- gh2: involved in, IDA PMID:24214196
- CPT1: involved in, IDA (occurs in islet of Langerhans) PMID:26439857
- PK: involved in, IDA (occurs in liver; happens during response to high population density) PMID:26439857

response to growth hormone (biological process, GO:0060416)
- Q6VYM5: involved in, IDA (occurs in pharyngeal arch derived gill) PMID:15804508
- CEBPB: involved in, IMP (occurs in nucleus; occurs in liver) PMID:20228168
- Q9IAX3: involved in, IDA (occurs in liver) PMID:15804508
- IGF1: involved in, IDA PMID:8536933
- HK1: involved in, IDA (occurs in brain; occurs in kidney; occurs in pharyngeal arch derived gill) PMID:15804508
- A5X2V9: involved in, IMP (occurs in nucleus; occurs in liver) PMID:20228168
- Q6VYM8: involved in, IDA (occurs in pharyngeal arch derived gill) PMID:15804508
- GHR2a: involved in, IMP PMID:22649371
- Q50H41: involved in, IMP PMID:22649371
- GHR2b: involved in, IMP PMID:22649371
- gh1: involved in, IDA PMID:1751398
- igf1: involved in, IDA PMID:8536933
- A5X2V8: involved in, IMP (occurs in nucleus; occurs in liver) PMID:20228168
- Q6VYM7: involved in, IDA (occurs in pharyngeal arch derived gill) PMID:15804508
- gh2: involved in, IDA PMID:1751398
- A5X2W0 (CCAAT/enhancer-binding protein): involved in, IMP (occurs in nucleus; occurs in liver) PMID:20228168
- Q6VYM6: involved in, IDA (occurs in pharyngeal arch derived gill) PMID:15804508
- PK: involved in, IDA (occurs in liver) PMID:15804508

response to heat (biological process, GO:0009408)
- HSP70: involved in, IDA (occurs in hepatocyte) PMID:12106899
- HSC70A: involved in, IDA (occurs in hepatocyte) PMID:12106899
- hsc71: involved in, IDA (occurs in hepatocyte) PMID:12106899

response to herbicide (biological process, GO:0009635)
- SODC: involved in, IDA (occurs in liver) PMID:24183287
- gpx1b1: involved in, IDA (occurs in liver) PMID:24183287
- gpx1b2: involved in, IDA (occurs in liver) PMID:24183287
- Q5UTE7: involved in, IDA (occurs in liver) PMID:24183287
- SOD1: involved in, IDA (occurs in liver) PMID:24183287

response to high population density (biological process, GO:0090664)
- Q98T97: involved in, IDA (occurs in liver) PMID:26439857
- CPT1: involved in, IDA (occurs in liver; part of response to insulin) PMID:26439857

response to hypoxia (biological process, GO:0001666)
- Q156E2: involved in, IMP (occurs in posterior cardinal vein; occurs in chromaffin cell) PMID:17050836

response to insecticide (biological process, GO:0017085)
- ABCG2: involved in, IDA PMID:27475308

response to insulin (biological process, GO:0032868)
- GK: involved in, IDA (occurs in islet of Langerhans) PMID:26439857
- lpl: involved in, IMP (occurs in adipose tissue) PMID:16457827
- vgt: involved in, IDA PMID:8069456
- Q8JGL9: involved in, IDA (occurs in liver; happens during response to high population density) PMID:26439857
- vtg1: involved in, IDA PMID:8069456
- Q9W6Y2: involved in, IMP (occurs in adipose tissue) PMID:16457827
- PK: involved in, IDA (occurs in liver; happens during response to high population density) PMID:26439857

response to leptin (biological process, GO:0044321)
- S4VG78: involved in, IDA PMID:23645152
- LepR: involved in, IDA PMID:23645152

response to lipopolysaccharide (biological process, GO:0032496)
- CBLNL: involved in, IDA PMID:16139357
- Q9PT13: involved in, IDA PMID:16139357
- O57523: involved in, IDA PMID:16139357
- TNF-alpha: involved in, IDA PMID:20083499

response to luteinizing hormone (biological process, GO:0034699)
- LHCGR: involved in, IMP PMID:17951533
- TSHR: involved in, IMP PMID:17951533

response to mercury ion (biological process, GO:0046689)
- mta: involved in, IDA PMID:19154796
- mtb: involved in, IDA PMID:19154796

response to peptide hormone (biological process, GO:0043434)
- p47phox (NADPH oxidase cytosolic protein p47phox): involved in, ISS
- adrb2: involved in, IMP PMID:11927398
- IRF-1: involved in, ISS
- LOC110533312: involved in, IMP PMID:11927398
- stc: involved in, IDA PMID:15201064
- prl: involved in, IMP PMID:12021171

response to polycyclic arene (biological process, GO:1903165)
- vgt: involved in, IDA PMID:10998501
- cyp1a3: involved in, IDA PMID:10998501
- vtg1: involved in, IDA PMID:10998501

response to salt (biological process, GO:1902074)
- GHR2a: involved in, IDA PMID:9679093

response to starvation (biological process, GO:0042594)
- ghrl: involved in, IDA PMID:17466549
- lep: involved in, IDA PMID:19362558
- A3RID7: involved in, IDA (part of blood plasma) PMID:16457827
- LepR: involved in, IDA (occurs in hypothalamus) PMID:27292790
- gh1: involved in, IDA PMID:17466549; involved in, IDA PMID:19362558; involved in, IDA PMID:24214196
- gh2: involved in, IDA PMID:17466549; involved in, IDA PMID:19362558; involved in, IDA PMID:24214196
- A3RID6: involved in, IDA (part of blood plasma) PMID:16457827

response to temperature stimulus (biological process, GO:0009266)
- A3RID7: involved in, IDA PMID:12899843
- gh1: involved in, IDA PMID:12899843
- gh2: involved in, IDA PMID:12899843
- A3RID6: involved in, IDA PMID:12899843
- IGFBP1: involved in, IDA PMID:26144599

response to testosterone (biological process, GO:0033574)
- esr1: involved in, IDA PMID:7789614
- LH beta: involved in, IDA PMID:9436532
- FSH beta: involved in, IDA PMID:9436532

response to type I interferon (biological process, GO:0034340)
- mx1: involved in, ISS
- mx2: involved in, ISS
- mx3: involved in, ISS
- UBLP (Ubiquitin-like domain-containing protein): involved in, ISS

response to virus (biological process, GO:0009615)
- B2MG: involved in, IDA PMID:24607971
- B2m: involved in, IDA PMID:24607971
- Q3SAU8: involved in, IMP PMID:24321527
- Q3SAU9: involved in, IMP PMID:24321527
- Q3SAV0: involved in, IMP PMID:24321527

response to zinc ion (biological process, GO:0010043)
- mta: involved in, IDA PMID:19154796
- CRIP1: involved in, ISS
- mtb: involved in, IDA PMID:19154796

sialylation (biological process, GO:0097503)
- rtST6GalNAc: involved in, IMP PMID:15496590

skeletal muscle satellite cell migration (biological process, GO:1902766)
- RHOA (Transforming protein RhoA): involved in, ISS
- rhoca (Transforming protein RhoA): involved in, ISS

spermatogenesis (biological process, GO:0007283)
- LHCGR: involved in, IMP PMID:19467235
- TSHR: involved in, IMP PMID:19467235
- piwil2: involved in, ISS

steroid biosynthetic process (biological process, GO:0006694)
- cyp17a1: involved in, IMP PMID:1451787

tail-anchored membrane protein insertion into ER membrane (biological process, GO:0071816)
- ubl4aa: involved in, ISS
- ubl4ab: involved in, ISS

testosterone biosynthetic process (biological process, GO:0061370)
- 3 beta-HSD: involved in, IDA PMID:6961480

toll-like receptor signaling pathway (biological process, GO:0002224)
- IL1RL1: involved in, IDA PMID:27776995

transposable element silencing by heterochromatin formation (biological process, GO:0141005)
- piwil2: acts upstream of positive effect, ISS

transposable element silencing by piRNA-mediated DNA methylation (biological process, GO:0141196)
- piwil2: involved in, ISS

tricellular tight junction assembly (biological process, GO:1904274)
- M9YY17: involved in, IDA (occurs in gill; occurs in epithelium) PMID:23594608

type I interferon-mediated signaling pathway (biological process, GO:0060337)
- IFN1: involved in, IMP PMID:24244163; involved in, ISS
- Q5U778: involved in, IMP PMID:24244163; involved in, ISS
- ifnar2: involved in, IMP PMID:24244163
- ifnar1a: involved in, IMP PMID:24244163
- ifna3: involved in, IMP PMID:24244163

type II interferon-mediated signaling pathway (biological process, GO:0060333)
- ifng2: involved in, IMP PMID:24582990; involved in, IDA PMID:21697489
- IFNgamma2: involved in, IMP PMID:24582990; involved in, IDA PMID:21697489
- ifng: involved in, IMP PMID:24582990; involved in, IDA PMID:21697489
- IFNgamma1: involved in, IMP PMID:24582990; involved in, IDA PMID:21697489

unsaturated fatty acid biosynthetic process (biological process, GO:0006636)
- FD6D: involved in, IMP (has output all-cis-octadeca-6,9,12,15-tetraenoic acid; has input alpha-linolenic acid; has output gamma-linolenic acid; has input linoleic acid) PMID:15465674; involved in, IMP (has input fatty acid 20:3; has output icosatetraenoic acid; has input (11Z,14Z)-icosadienoic acid; has output all-cis-icosa-8,11,14-trienoic acid) PMID:21571087

vascular endothelial growth factor production (biological process, GO:0010573)
- il6: involved in, ISS

vasoconstriction (biological process, GO:0042310)
- vnp (Ventricular natriuretic peptide): involved in, IDA PMID:7883149

vasodilation (biological process, GO:0042311)
- cnp-1 (C-type natriuretic peptide 1): involved in, IDA PMID:12568796
- vnp: involved in, IDA PMID:7883149

wound healing, spreading of cells (biological process, GO:0044319)
- RHOA: involved in, ISS
- rhoca: involved in, ISS
